# RIMKLB

Organism: Homo sapiens
Source: miEAA, NPInter mature

microRNAs (96):
hsa-miR-4311, hsa-miR-7-1-3p, hsa-miR-623, hsa-miR-556-3p, hsa-miR-203a-3p, hsa-miR-590-3p, hsa-miR-197-3p, hsa-miR-922, hsa-miR-3194-5p, hsa-miR-2276-3p, hsa-miR-297, hsa-miR-140-3p, hsa-miR-195-3p, hsa-miR-411-3p, hsa-miR-520h, hsa-miR-181a-3p, hsa-miR-3180-3p, hsa-miR-3187-3p, hsa-miR-181b-5p, hsa-miR-1914-3p, hsa-miR-379-3p, hsa-miR-520f-3p, hsa-miR-542-3p, hsa-miR-26a-2-3p, hsa-miR-7-2-3p,
hsa-miR-619-3p, hsa-miR-656-3p, hsa-miR-3166, hsa-miR-200b-3p, hsa-miR-1236-3p, hsa-miR-181d-5p, hsa-miR-875-3p, hsa-miR-548s, hsa-miR-4326, hsa-miR-181c-3p, hsa-miR-429, hsa-miR-548l, hsa-miR-126-3p, hsa-miR-146a-3p, hsa-miR-3125, hsa-miR-325, hsa-miR-520g-3p, hsa-miR-29a-3p, hsa-miR-18b-3p, hsa-miR-145-3p, hsa-miR-142-3p, hsa-miR-1252-5p, hsa-miR-200c-3p, hsa-miR-190b-5p, hsa-miR-302a-3p,
hsa-miR-3065-3p, hsa-miR-548m, hsa-miR-1298-5p, hsa-miR-592, hsa-miR-190a-5p, hsa-miR-410-3p, hsa-miR-1200, hsa-miR-508-3p, hsa-miR-4291, hsa-miR-589-3p, hsa-miR-29c-3p, hsa-miR-16-2-3p, hsa-miR-588, hsa-miR-3143, hsa-miR-132-3p, hsa-miR-543, hsa-miR-130a-3p, hsa-miR-548k, hsa-miR-548p, hsa-miR-4262, hsa-miR-202-3p, hsa-miR-137-3p, hsa-miR-302b-3p, hsa-miR-369-3p, hsa-miR-16-1-3p,
hsa-miR-34a-3p, hsa-miR-489-3p, hsa-miR-4282, hsa-miR-337-3p, hsa-miR-502-3p, hsa-miR-198, hsa-miR-889-3p, hsa-miR-34b-3p, hsa-miR-548x-3p, hsa-miR-663b, hsa-miR-2355-5p, hsa-miR-218-2-3p, hsa-miR-3148, hsa-miR-29b-2-5p, hsa-miR-1204, hsa-miR-532-3p, hsa-miR-20a-3p, hsa-miR-26a-1-3p, hsa-miR-21-3p, hsa-miR-219a-1-3p, hsa-miR-425-3p
